Curated Gene Ontology annotations of one organism
Evidence codes: ISS sequence or structural similarity

mitochondrial inner membrane (cellular component, GO:0005743)
- MT-CYB (Cytochrome b): located in, ISS

Organism: Cnephaeus serotinus
